Organism: Xenopus laevis
Source: Alliance of Genome Resources disease annotations
Evidence codes: IEA electronic annotation

Associated genes (49):
- igf1.S (insulin like growth factor 1 S homeolog): marker via orthology, IEA based on IGF1 (Hsa)
- ggt1.S (gamma-glutamyltransferase 1 S homeolog): marker via orthology, IEA based on GGT1 (Hsa)
- ptx3.L (pentraxin 3 L homeolog): marker via orthology, IEA based on PTX3 (Hsa)
- ucp2.L (uncoupling protein 2 (mitochondrial, proton carrier) L homeolog): implicated via orthology, IEA based on UCP2 (Hsa)
- gja1.L (gap junction protein alpha 1 L homeolog): marker via orthology, IEA based on GJA1 (Hsa)
- vcam1.L (vascular cell adhesion molecule 1 L homeolog): marker via orthology, IEA based on VCAM1 (Hsa)
- ucp3.L (uncoupling protein 3 (mitochondrial, proton carrier) L homeolog): implicated via orthology, IEA based on UCP3 (Hsa)
- fgf2.S (fibroblast growth factor 2 S homeolog): implicated via orthology, IEA based on FGF2 (Hsa)
- adipoq.L (adiponectin, C1Q and collagen domain containing L homeolog): marker via orthology, IEA based on ADIPOQ (Hsa)
- ggt1.L (gamma-glutamyltransferase 1 L homeolog): marker via orthology, IEA based on GGT1 (Hsa)
- akr1b1.S (aldo-keto reductase family 1, member B1 (aldose reductase) S homeolog): implicated via orthology, IEA based on AKR1B1 (Hsa)
- aldh2.L (aaldehyde dehydrogenase 2 family member L homeolog): implicated via orthology, IEA based on ALDH2 (Hsa)
- ccl5.L (chemokine (C-C motif) ligand 5 L homeolog): marker via orthology, IEA based on CCL5 (Hsa)
- ifng.L (interferon gamma L homeolog): implicated via orthology, IEA based on IFNG (Hsa)
- mmp9.S (matrix metallopeptidase 9 gene 1 S homeolog): marker via orthology, IEA based on MMP9 (Hsa)
- vcam1.S (vascular cell adhesion molecule 1 S homeolog): marker via orthology, IEA based on VCAM1 (Hsa)
- ptx3.S (pentraxin 3 S homeolog): marker via orthology, IEA based on PTX3 (Hsa)
- plat.L (plasminogen activator, tissue L homeolog): marker via orthology, IEA based on PLAT (Hsa)
- hif1a.S (hypoxia inducible factor 1 subunit alpha S homeolog): marker via orthology, IEA based on HIF1A (Hsa)
- ccl5.S (chemokine (C-C motif) ligand 5 S homeolog): marker via orthology, IEA based on CCL5 (Hsa)
- crp.2.L (C-reactive protein, pentraxin-related, gene 2 L homeolog): marker via orthology, IEA based on CRP (Hsa)
- fgf2.L (fibroblast growth factor 2 L homeolog): implicated via orthology, IEA based on FGF2 (Hsa)
- epo.S (erythropoietin S homeolog): implicated via orthology, IEA based on EPO (Hsa)
- akr1b1.L (aldo-keto reductase family 1, member B1 (aldose reductase) L homeolog): implicated via orthology, IEA based on AKR1B1 (Hsa)
- igf1.L (insulin like growth factor 1 L homeolog): marker via orthology, IEA based on IGF1 (Hsa)
- hif1a.L (hypoxia inducible factor 1 subunit alpha L homeolog): marker via orthology, IEA based on HIF1A (Hsa)
- adra2b.S (adrenoceptor alpha 2B S homeolog): implicated via orthology, IEA based on ADRA2B (Hsa)
- adipoq.S (adiponectin, C1Q and collagen domain containing S homeolog): marker via orthology, IEA based on ADIPOQ (Hsa)
- cd63.S (CD63 molecule S homeolog): marker via orthology, IEA based on CD63 (Hsa)
- gja1.S (gap junction protein alpha 1 S homeolog): marker via orthology, IEA based on GJA1 (Hsa)
- notch1.L (notch 1 receptor L homeolog): marker via orthology, IEA based on NOTCH1 (Hsa)
- mmp9.2.L (matrix metallopeptidase 9 gene 2 L homeolog): marker via orthology, IEA based on MMP9 (Hsa)
- crp.L (C-reactive protein, pentraxin-related L homeolog): marker via orthology, IEA based on CRP (Hsa)
- crp.2.S (C-reactive protein, pentraxin-related, gene 2 S homeolog): marker via orthology, IEA based on CRP (Hsa)
- f7.S (coagulation factor 7 (serum prothrombin conversion accelerator) S homeolog): marker via orthology, IEA based on F7 (Hsa)
- notch1.S (notch 1 receptor S homeolog): marker via orthology, IEA based on NOTCH1 (Hsa)
- adra2b.L (adrenoceptor alpha 2B L homeolog): implicated via orthology, IEA based on ADRA2B (Hsa)
- ucp2.S (uncoupling protein 2 (mitochondrial, proton carrier) S homeolog): implicated via orthology, IEA based on UCP2 (Hsa)
- hgf.L (hepatocyte growth factor L homeolog): implicated via orthology, IEA based on HGF (Hsa)
- epo.L (erythropoietin L homeolog): implicated via orthology, IEA based on EPO (Hsa)
- cd63.L (CD63 molecule L homeolog): marker via orthology, IEA based on CD63 (Hsa)
- fto.L (FTO alpha-ketoglutarate dependent dioxygenase L homeolog): implicated via orthology, IEA based on FTO (Hsa)
- vegfa.S (vascular endothelial growth factor A S homeolog): implicated via orthology, IEA based on VEGFA (Hsa)
- mmp9.2.S (matrix metallopeptidase 9 gene 2 S homeolog): marker via orthology, IEA based on MMP9 (Hsa)
- mbl2.L (mannose binding lectin 2 L homeolog): marker via orthology, IEA based on MBL2 (Hsa)
- crp.4.L (C-reactive protein, pentraxin-related, gene 4 L homeolog): marker via orthology, IEA based on CRP (Hsa)
- ifng.S (interferon gamma S homeolog): implicated via orthology, IEA based on IFNG (Hsa)
- hgf.S (hepatocyte growth factor S homeolog): implicated via orthology, IEA based on HGF (Hsa)
- vegfa.L (vascular endothelial growth factor A L homeolog): implicated via orthology, IEA based on VEGFA (Hsa)

Disease: diabetic neuropathy
Peripheral, autonomic, and cranial nerve disorders that are associated with DIABETES MELLITUS. These conditions usually result from diabetic microvascular injury involving small blood vessels that supply nerves (VASA NERVORUM). Relatively common conditions which may be associated with diabetic neuropathy include third nerve palsy (see OCULOMOTOR NERVE DISEASES); MONONEUROPATHY; mononeuropathy multiplex; diabetic amyotrophy; a painful POLYNEUROPATHY; autonomic neuropathy; and thoracoabdominal neuropathy. (From Adams et al., Principles of Neurology, 6th ed, p1325)
Identifier: DOID:9743
Synonyms: asymmetric diabetic proximal motor neuropathy; diabetic amyotrophies; Diabetic Amyotrophy; diabetic asymmetric polyneuropathies; Diabetic Asymmetric Polyneuropathy; diabetic mononeuropathies
Parent terms: is a peripheral nervous system disease; is a neuropathy; is a Diabetes Complications
